acute myocarditis
Homo sapiens, Alliance of Genome Resources disease annotations

Identifier: DOID:3951
Parent terms: is a myocarditis
Evidence codes: IEP expression pattern

Associated genes (1):
- CD40 (CD40 molecule): marker, IEP PMID:9495297
